# GOBP_POSITIVE_REGULATION_OF_TRANSPORTER_ACTIVITY

Organism: Homo sapiens
Source: MSigDB 2026.2.Hs, GO biological process

positive regulation of transporter activity

Members (32):
ACTN4, ASPH, ATP2A1, ATPSCKMT, CACNB3, CASQ1, CHP1, CRACR2A, CTSS, EDN1, EDNRA, FGF13, LRRC26, LRRC38, LRRC52, LRRC55, NIPSNAP2, PRKCD, SCN1B, SGK2, STAC, STAC2, STAC3, STIM1, STIM2,
STIMATE, SYNGR3, TCAF1, TESC, TRPC6, WNK2, WNK3

Exact source: GO:0032411
